HISTAMINE
Homo sapiens, Probes & Drugs

Targets (13):
- CA1 (carbonic anhydrase 1): activator
- CA5A (carbonic anhydrase 5A): activator
- CA7 (carbonic anhydrase 7): activator
- FFP: biochemical pActivity 4.9
- HRH1 (histamine receptor H1): agonist; biochemical pActivity 5.3; cellular pActivity 4.8; drug target
- HRH2 (histamine receptor H2): agonist; biochemical pActivity 6.46; cellular pActivity 5.85
- HRH3 (histamine receptor H3): agonist; biochemical pActivity 8.0; cellular pActivity 7.9
- HRH4 (histamine receptor H4): agonist; biochemical pActivity 8.05; cellular pActivity 7.82
- HTR7 (5-hydroxytryptamine receptor 7): biochemical pActivity 6.0
- LMNA (lamin A/C): biochemical pActivity 6.05
- MIF (macrophage migration inhibitory factor): biochemical pActivity 4.17
- TAAR1 (trace amine associated receptor 1): biochemical pActivity 5.51
- TSHR (thyroid stimulating hormone receptor): biochemical pActivity 4.5
